Organism: Gallus gallus
Source: Gene Ontology annotations
Aspect: biological process
Evidence codes: IBA biological aspect of ancestor; IEA electronic annotation; ISS sequence or structural similarity

Genes annotated directly (3):
- USP28 (ubiquitin specific peptidase 28): involved in, IBA; ISS
- USP7 (ubiquitin specific peptidase 7): involved in, IEA; IBA
- TARDBP (TAR DNA binding protein): involved in, IEA; ISS

Genes annotated directly: involved in, IEA (35):
- APTX (aprataxin)
- ASPH (aspartate beta-hydroxylase)
- AURKB (aurora kinase B)
- B4GALT5 (beta-1,4-galactosyltransferase 5)
- CD81 (CD81 molecule)
- CDKN2AIP (CDKN2A interacting protein)
- CMTM6 (CKLF like MARVEL transmembrane domain containing 6)
- CTSA (cathepsin A)
- DACT1 (dishevelled binding antagonist of beta catenin 1)
- DDI2 (DNA damage inducible 1 homolog 2)
- DDRGK1 (DDRGK domain containing 1)
- FAM107A (family with sequence similarity 107 member A)
- FBXO7 (F-box protein 7)
- GET4 (golgi to ER traffic protein 4)
- GGA3 (golgi associated, gamma adaptin ear containing, ARF binding protein 3)
- GIPC1 (GIPC PDZ domain containing family member 1)
- GN3L (G protein nucleolar 3 like)
- HDAC3 (histone deacetylase 3)
- HDAC8 (histone deacetylase 8)
- HSPA8 (heat shock protein family A (Hsp70) member 8)
- INSC (INSC spindle orientation adaptor protein)
- LAMP2 (lysosomal associated membrane protein 2)
- LMBR1 (limb development membrane protein 1)
- LRRK2 (leucine rich repeat kinase 2)
- MUL1 (mitochondrial E3 ubiquitin protein ligase 1)
- PARK2 (parkin RBR E3 ubiquitin protein ligase)
- PINX1 (PIN2 (TERF1) interacting telomerase inhibitor 1)
- PTEN (phosphatase and tensin homolog)
- RNF128 (ring finger protein 128, E3 ubiquitin protein ligase)
- SIAH3 (siah E3 ubiquitin protein ligase family member 3)
- SREBF1 (sterol regulatory element binding transcription factor 1)
- STUB1 (STIP1 homology and U-box containing protein 1)
- TBX3 (T-box transcription factor 3)
- TERT (telomerase reverse transcriptase)
- VPS35 (VPS35 retromer complex component)

Genes annotated directly: involved in, IBA (27):
- USP1 (ubiquitin specific peptidase 1)
- USP10 (ubiquitin specific peptidase 10)
- USP12-like (ubiquitin specific peptidase 12-like)
- USP13 (ubiquitin specific peptidase 13)
- USP16 (ubiquitin specific peptidase 16)
- USP2 (ubiquitin specific peptidase 2)
- USP20 (ubiquitin specific peptidase 20)
- USP22 (ubiquitin specific peptidase 22)
- USP24 (ubiquitin specific peptidase 24)
- USP25 (ubiquitin specific peptidase 25)
- USP30 (ubiquitin specific peptidase 30)
- USP31 (ubiquitin specific peptidase 31)
- USP33 (ubiquitin specific peptidase 33)
- USP35 (ubiquitin specific peptidase 35)
- USP37 (ubiquitin specific peptidase 37)
- USP38 (ubiquitin specific peptidase 38)
- USP40 (ubiquitin specific peptidase 40)
- USP42 (ubiquitin specific peptidase 42)
- USP43 (ubiquitin specific peptidase 43)
- USP44 (ubiquitin specific peptidase 44)
- USP45 (ubiquitin specific peptidase 45)
- USP47 (ubiquitin specific peptidase 47)
- USP48 (ubiquitin specific peptidase 48)
- USP49 (ubiquitin specific peptidase 49)
- USP5 (ubiquitin specific peptidase 5)
- USP6 (ubiquitin specific peptidase 6)
- USP9 (ubiquitin specific peptidase 9)

Genes annotated directly: involved in, IBA; IEA (5):
- A0A8V1ALD4
- TRIM24 (tripartite motif containing 24)
- USP19 (ubiquitin specific peptidase 19)
- USP4 (ubiquitin specific peptidase 4)
- USP8 (ubiquitin specific peptidase 8)

Further genes annotated to more specific terms (116):
- A0A8V0XY91
- A0A8V0Y1G7
- A0A8V0YN14
- A0A8V0ZS95
- A0A8V0ZVA9
- A0A8V1AFM6
- A1CF (APOBEC1 complementation factor)
- AAK1 (AP2 associated kinase 1)
- APOA1 (apolipoprotein AI)
- APOPT1 (apoptogenic 1, mitochondrial)
- ATM (ATM serine/threonine kinase)
- ATP1B1 (ATPase Na+/K+ transporting subunit beta 1)
- ATP1B3 (ATPase Na+/K+ transporting subunit beta 3)
- BAG1 (BCL2 associated athanogene 1)
- BAG2 (BAG cochaperone 2)
- BAG3 (BCL2 associated athanogene 3)
- BAG4 (BAG cochaperone 4)
- BAG5 (BAG cochaperone 5)
- CALR (calreticulin)
- CAPN3 (calpain 3)
- CBL (Cbl proto-oncogene)
- CBLB (Cbl proto-oncogene B)
- CCNH (cyclin H)
- CCT2 (chaperonin containing TCP1 subunit 2)
- CCT4 (chaperonin containing TCP1 subunit 4)
- CCT7 (chaperonin containing TCP1 subunit 7)
- CCT8 (chaperonin containing TCP1 subunit 8)
- CDC37 (cell division cycle 37)
- CDC37L1 (cell division cycle 37 like 1)
- CDC73 (cell division cycle 73)
- CDK7 (cyclin dependent kinase 7)
- CEP63 (centrosomal protein 63)
- CHP1 (calcineurin like EF-hand protein 1)
- CLU (clusterin)
- COG3 (component of oligomeric golgi complex 3)
- COG7 (component of oligomeric golgi complex 7)
- CRTAP (cartilage associated protein)
- CRYAB (crystallin alpha B)
- CTNND1 (catenin delta 1)
- CTSH (cathepsin H)
- CUL3 (cullin 3)
- D2HGDH (D-2-hydroxyglutarate dehydrogenase)
- DIEXF (digestive organ expansion factor homolog (zebrafish))
- DSP (desmoplakin)
- DVL1 (dishevelled segment polarity protein 1)
- EGLN3 (egl-9 family hypoxia inducible factor 3)
- EP300 (E1A binding protein p300)
- EPHA4 (EPH receptor A4)
- GAPDH (glyceraldehyde-3-phosphate dehydrogenase)
- GLTSCR2 (glioma tumor suppressor candidate region gene 2)
- GPS1 (G protein pathway suppressor 1)
- GSN (gelsolin)
- HIP1 (huntingtin interacting protein 1)
- HIP1R (huntingtin interacting protein 1 related)
- HPS4 (HPS4, biogenesis of lysosomal organelles complex 3 subunit 2)
- HSF2 (heat shock transcription factor 2)
- HSP90AA1 (heat shock protein 90 alpha family class A member 1)
- HSP90AB1 (heat shock protein 90 alpha family class B member 1)
- HSPB1 (heat shock protein family B (small) member 1)
- HSPD1 (heat shock protein family D (Hsp60) member 1)
- HTT (huntingtin)
- HYPK (huntingtin interacting protein K)
- IGF1 (insulin like growth factor 1)
- KDM8 (lysine demethylase 8)
- LAMP1 (lysosomal associated membrane protein 1)
- LOC101750560 (uncharacterized LOC101750560)
- LOC107049500 (peroxisomal biogenesis factor 19-like)
- LOC107050103 (E3 ubiquitin-protein ligase synoviolin-like)
- MCM8 (minichromosome maintenance 8 homologous recombination repair factor)
- MDM2 (MDM2 proto-oncogene)
- MFSD1 (major facilitator superfamily domain containing 1)
- MSX1 (msh homeobox 1)
- MUL1L (mitochondrial E3 ubiquitin protein ligase 1 like)
- MYLIP (myosin regulatory light chain interacting protein)
- NAA30 (N(alpha)-acetyltransferase 30, NatC catalytic subunit)
- NCLN (nicalin)
- NLK (nemo like kinase)
- NR1D1 (nuclear receptor subfamily 1 group D member 1)
- OTUD3 (OTU deubiquitinase 3)
- P3H1 (prolyl 3-hydroxylase 1)
- PAK4 (p21 (RAC1) activated kinase 4)
- PARK7 (Parkinsonism associated deglycase)
- PDCD10 (programmed cell death 10)
- PER3 (period circadian clock 3)
- PEX6 (peroxisomal biogenesis factor 6)
- PFN2 (profilin 2)
- PHB2 (prohibitin 2)
- PIK3R1 (phosphoinositide-3-kinase regulatory subunit 1)
- PINK1 (PTEN induced putative kinase 1)
- PPP1CA (protein phosphatase 1 catalytic subunit alpha)
- PTGES3 (prostaglandin E synthase 3)
- RAB21 (RAB21, member RAS oncogene family)
- RABL3 (RAB, member of RAS oncogene family like 3)
- RAD23A (RAD23 homolog A, nucleotide excision repair protein)
- RASSF2 (Ras association domain family member 2)
- RNF139 (ring finger protein 139)
- RPL23 (ribosomal protein L23)
- SEC16A (SEC16 homolog A, endoplasmic reticulum export factor)
- SENP2 (SUMO specific peptidase 2)
- SERF2 (small EDRK-rich factor 2)
- SIRT1 (sirtuin 1)
- SRC (SRC proto-oncogene, non-receptor tyrosine kinase)
- STK4 (serine/threonine kinase 4)
- STXBP4 (syntaxin binding protein 4)
- TAF9 (TATA-box binding protein associated factor 9)
- TELO2 (telomere maintenance 2)
- TESC (tescalcin)
- TMC6 (transmembrane channel like 6)
- TNIP2 (TNFAIP3 interacting protein 2)
- TRIM37 (tripartite motif containing 37)
- TSPAN1 (tetraspanin 1)
- UBE2B (ubiquitin conjugating enzyme E2 B)
- UFL1 (UFM1 specific ligase 1)
- WDR81 (WD repeat domain 81)
- WFS1 (wolframin ER transmembrane glycoprotein)
- ZNF207 (zinc finger protein 207)

GO term: regulation of protein stability
Any process that affects the structure and integrity of a protein, altering the likelihood of its degradation or aggregation.
Identifier: GO:0031647
Parent terms: is a regulation of biological quality
Child terms with annotated genes: protein destabilization (22); protein stabilization (108)
